ZSCAN1
Homo sapiens, Harmonizome dataset Pathway Commons Protein-Protein Interactions

zinc finger and SCAN domain containing 1.  (NCBI Entrez Gene Database, 284312)

Link: http://www.ncbi.nlm.nih.gov/gene/284312
Set type: interacting protein
Association: protein-protein associations from low-throughput or high-throughput protein-protein interaction data
Measurement: association by data aggregation

Genes (36):
- NPAS2 (neuronal PAS domain protein 2)
- FXR2 (FMR1 autosomal homolog 2)
- MED21 (mediator complex subunit 21)
- MED7 (mediator complex subunit 7)
- CDK6 (cyclin dependent kinase 6)
- TIMELESS (timeless circadian regulator)
- ERCC3 (ERCC excision repair 3, TFIIH core complex helicase subunit)
- PLRG1 (pleiotropic regulator 1)
- POLR2D (RNA polymerase II subunit D)
- POLR2B (RNA polymerase II subunit B)
- POLR2E (RNA polymerase II, I and III subunit E)
- TTF2 (transcription termination factor 2)
- SSX5 (SSX family member 5)
- ZNF396 (zinc finger protein 396)
- INSM2 (INSM transcriptional repressor 2)
- ASH2L (ASH2 like, histone lysine methyltransferase complex subunit)
- PPARG (peroxisome proliferator activated receptor gamma)
- TBX20 (T-box transcription factor 20)
- TRIM31 (tripartite motif containing 31)
- APP (amyloid beta precursor protein)
- TAF7 (TATA-box binding protein associated factor 7)
- CDC5L (cell division cycle 5 like)
- SSX3 (SSX family member 3)
- RFC1 (replication factor C subunit 1)
- ATXN1 (ataxin 1)
- MED31 (mediator complex subunit 31)
- GTF2H1 (general transcription factor IIH subunit 1)
- ZNF407 (zinc finger protein 407)
- SNW1 (SNW domain containing 1)
- ZNF263 (zinc finger protein 263)
- HOPX (HOP homeobox)
- GTF2E1 (general transcription factor IIE subunit 1)
- ANKRD55 (ankyrin repeat domain 55)
- CDK4 (cyclin dependent kinase 4)
- CNOT6L (CCR4-NOT transcription complex subunit 6 like)
- ZKSCAN5 (zinc finger with KRAB and SCAN domains 5)
